Organism: Mus musculus
Source: miEAA, NPInter mature

microRNAs (4):
- mmu-miR-329-3p
- mmu-miR-342-3p
- mmu-miR-362-5p
- mmu-miR-377-3p

microRNA set: NONMMUG019255
